GO term: response to virus
Species: Xenopus laevis
Database: Gene Ontology annotations
Description: Any process that results in a change in state or activity of a cell or an organism (in terms of movement, secretion, enzyme production, gene expression, etc.) as a result of a stimulus from a virus.
Identifier: GO:0009615
Synonyms: response to viruses
Parent terms: is a response to other organism
Child terms with annotated genes: defense response to virus (29)
Aspect: biological process
Evidence codes: IEA electronic annotation

Genes annotated directly (3):
- ifit1b.L (interferon induced protein with tetratricopeptide repeats 1B L homeolog): acts upstream of or within, IEA
- ifn3.S (type I intron-containing interferon 3 S homeolog): acts upstream of or within, IEA
- ifngr1.S (interferon gamma receptor 1 S homeolog): acts upstream of or within, IEA

Further genes annotated to more specific terms (29):
- trim39l.L (tripartite motif containing 39 like gene 1 L homeolog)
- trim21.L (tripartite motif containing 21 L homeolog)
- mid1l2.L (E3 ubiquitin-protein ligase Midline-1-like L homeolog)
- stat4.L (signal transducer and activator of transcription 4 L homeolog)
- rsad2.L (radical S-adenosyl methionine domain containing 2 L homeolog)
- trim8.L (tripartite motif containing 8 L homeolog)
- XB5729975.S (novel C3HC4 type (RING finger) and B-box zinc finger protein with SPRY domain S homeolog)
- trim39l.2.S (tripartite motif containing 39 like gene 2 S homeolog)
- MGC79670.L (MGC79670 protein L homeolog)
- XB5772270.L (provisional ortholog of tripartite motif containing 25 L homeolog)
- stat1.L (signal transducer and activator of transcription 1 L homeolog)
- samhd1.L (SAM domain and HD domain 1 L homeolog)
- ifnl5.L (type III intron-containing interferon 5 L homeolog)
- ifnl2.L (type III intron-containing interferon 2 L homeolog)
- ifnl4.L (type III intron-containing interferon 4 L homeolog)
- dhx15.S (DEAH-box helicase 15 S homeolog)
- ifnl1.S (type III intron-containing interferon 1 S homeolog)
- ifnl9.L (type III intron-containing interferon 9 L homeolog)
- trim8.S (tripartite motif containing 8 S homeolog)
- tlr3.L (toll like receptor 3 L homeolog)
- XB5765006.S (provisional ortholog of tripartite motif containing 25 S homeolog)
- trim47.L (tripartite motif containing 47 L homeolog)
- trim14.S (tripartite motif containing 14 S homeolog)
- trim25.S (tripartite motif containing 25 S homeolog)
- trim25.L (tripartite motif containing 25 L homeolog)
- XB5762393.S (provisional ortholog of tripartite motif containing 25 S homeolog)
- stat1.S (signal transducer and activator of transcription 1 S homeolog)
- rsad2.S (radical S-adenosyl methionine domain containing 2 S homeolog)
- trim65.L (tripartite motif containing 65 L homeolog)
